Organism: Homo sapiens
Source: ChEA3 tissue library, liver
Content: genes co-expressed with the factor in samples of this tissue

Co-expressed genes (300):
NPHP3, ZNF225, ZNF470, ZSCAN30, ZNF585A, ZFP28, NKTR, ZNF549, DMTF1, ZNF234, POLI, RSRC2, ZNF84, ZNF471, ZNF559, AGO3, ZNF568, ZNF677, ZNF621, ZNF224, CTD-2554C21.2, REV3L, ZNF571, RBM5, UHRF2,
CHD9, BRAF, KDM3A, ZNF440, ZMYM6, MYSM1, ZNF445, MBD5, UBN2, CHD2, PTBP2, PEAK1, PNISR, DYRK1A, ZFP82, GPBP1, RP11-47I22.4, PHC3, ZNF841, CCDC144BP, NPIPB9, ZNF418, ZFC3H1, AL023806.1, KMT2A,
ZNF432, DPY19L3, ZNF431, ZNF493, CCDC171, CNOT2, ZNF626, ZNF439, DDHD1, CEP135, CCDC169, ZNF555, TBCK, EMSY, AC063976.7, CCDC144A, MDM4, ZNF585B, INTU, ZNF93, ZKSCAN8, RLF, PCF11, ZNF382, CFAP69,
UNC80, SENP6, FER, VPS13B, TET2, BRWD1, HACE1, ZNF160, SETD2, RP11-749H20.3, ARL10, CEP95, ZNF85, ZNF135, LDHAL6CP, S100PBP, PRDM5, RP11-169L17.3, ZNF708, ZNF426, ZNF606, ZNF548, TEX10, GPATCH2L, ST8SIA5,
ZNF558, HTN1, ZNF671, SLC14A2, TUT4, SF3B1, ZNF519, EPPIN, ZNF264, PRPF39, HELB, SHPRH, NR2C2, TBC1D32, ATAD2B, ADCY2, ICE2, SLC7A14, TEX35, SENP7, ZNF292, ZNF37BP, ZNF419, FNBP4, PIK3C3,
ZC3H11D, NCBP3, USP34, AP002962.1, POU5F2, FBXW7, ZNF329, RBPJ, ZDHHC17, DELEC1, LATS1, CCDC81, STK33, INTS6L, FGF13, TIGD1, KLF8, USP33, ANKRD28, BEND6, ZNF660, JAK2, ZNF8, GADL1, CARF,
RSBN1, CDK19, CCSER1, FBXO11, NSD3, RP11-484L7.2, ATG14, NOPCHAP1, ARFGEF1, ZNF43, SETD5, ATM, HP1BP3, PRP4K, ZNF577, NPAP1, NAA25, ZNF506, MBTD1, GK5, ZNF829, USP37, KMT2C, CCDC122, INO80D,
FAM228B, RBM39, KPNA5, NOS1, SREK1, RC3H1, ZNF654, ZNF502, SCAI, RBBP6, ZNF736, BTAF1, RP11-437B10.1, AC008072.1, RYBP, ZNF844, ZDHHC21, ZZZ3, ZC3H7A, TIA1, PCDHA4, KCNJ14, OLA1P3, ZNF559-ZNF177, MAP4K5,
CENPC, ZNF529, ZEB2, NIPBL, ARID2, RNASEL, CARD8, STON1, RP11-9J18.1, HTN3, IMPG2, TMEM182, RICTOR, SECISBP2L, EXOC1, NEGR1, RPAP2, TMEM236, RP11-526A4.1, PAN3, TMC2, MTF2, CEP290, TYW5, ZNF154,
ATXN7, TTC17, LINC02898, MED28, DNAH10OS, NREP, TTC21B, SPINK9, ZNF528, ZNF141, PIKFYVE, TRIM13, ZNF793, ZNF776, AC074141.3, C4orf17, CLK1, RABGAP1, WSB1, STAG1, STARD9, ZNF561, PROX2, GOLGB1, RP11-762H8.2,
AFF1, MGAT4EP, CLN5, SLC12A6, N4BP2L2, FSIP2, MORC3, TTC34, ZNF233, YTHDC1, KRABD5, RGR, RBM44, ZNF326, LNPEP, FNIP1, RFX3, RGPD6, USP49, REXO1L1P, SRSF11, PRDM7, MSANTD2, NPAT, PPP4R1L,
ZNF197, FBXL2, MED23, ZNF334, CCDC66, KIAA1328, MARCHF6, RP11-455G16.1, ZNF507, SETX, RNF24, CBLB, ZNF226, VPS13A, CLASP2, RGMA, SMC5, FOXJ3, OGA, ZNF175, ZNF285, ELF2, RP11-402K9.1, GLB1L3, PPP5D1P

Transcription factor: ZNF667 (zinc finger protein 667)
